# regulation of organelle assembly

Organism: Mus musculus
Source: Gene Ontology annotations
Aspect: biological process
Evidence codes: IBA biological aspect of ancestor; IEA electronic annotation; ISO sequence orthology

Any process that modulates the frequency, rate or extent of organelle assembly.

Genes annotated directly (6):
- Ezr (ezrin): involved in, IBA; IEA; ISO
- Msn (moesin): involved in, IBA; IEA; ISO
- Atg5 (autophagy related 5): involved in, IEA
- Vps11 (VPS11, CORVET/HOPS core subunit): involved in, ISO
- Nf2 (neurofibromin 2): involved in, IBA
- Rdx (radixin): involved in, IBA; IEA; ISO

Further genes annotated to more specific terms (243):
Abi3, Abi3bp, Abl1, Adamts16, Akt1, Alms1, Arf4, Arhgap35, Arhgef9, Atg2a, Atg3, Atg7, Atm, Atmin, Bbs4, Becn1, C9orf72, Caprin1, Caskin1, Cav3, Cbln1, Ccdc15, Ccdc88a, Ccp110, Ccsap,
Cdk10, Cdk5rap2, Cdkl1, Cdkl5, Cep120, Cep128, Cep135, Cep192, Cep295, Cep295nl, Cep76, Cep97, Chek2, Chmp1a, Chmp1b, Chmp2a, Chmp2b, Chmp3, Chmp4c, Chmp5, Chmp6, Chmp7, Cnot1, Cnot2, Cnot6,
Cnot6l, Cntrob, Cpap, Cript, Crocc, Cul3, Cyld, D7Ertd443e, Dcdc2a, Dnm2, Drg1, Dync1h1, Dync2li1, Dynll1, Dynlt2b, Dzip1, Eef1a2, Efnb1, Ehmt2, Elapor1, Eml3, Entr1, Ephb2, Evi5l, Fez1,
Fez2, Fgfr1, Fuz, G3bp1, Gap43, Gdi2, Gpsm2, Grid2, Gsk3b, Hap1, Hif1a, Hnrnpu, Hsf1, Hspa1a, Hspa1b, Htt, Ift140, Ift20, Ift46, Ift88, Igf2bp1, Il1rap, Intu, Iqsec2, Kat2a,
Kat2b, Kctd10, Kctd17, Kif24, Lats1, Lima1, Limk2, Lpar1, Lrfn1, Lrfn4, Lrrc4b, Lrrk2, Lrrtm1, Lrrtm2, Lrsam1, Luzp1, Mak, Mapk15, Marchf7, Mark4, Mcidas, Mfn2, Mir129-2, Mns1, Moap1,
Mphosph9, Mtm1, Mtmr3, Mtor, Nat9, Nbdy, Nlgn1, Noto, Npm1, Nptxr, Nrxn1, Numa1, Nup62, Nupr1, Odad3, Odf2, Odf2l, Pan2, Pan3, Patl2, Pdcd6ip, Phf23, Pikfyve, Pink1, Pip4k2a,
Pip4k2b, Pip4k2c, Plk1, Plk2, Plk4, Poc1b, Ppp1r35, Pqbp1, Prickle1, Prickle2, Prkaa1, Prkaa2, Ptk2b, Ptprd, Ptprs, Rab10, Rab11a, Rab11b, Rab11fip3, Rab1b, Rab29, Rab3gap1, Rab3gap2, Rabep2, Rabl3,
Ralb, Rbm14, Rbx1, Rcc1, Ripor2, Rnf186, Rnf4, Rnf5, Rp1, Sass6, Saxo1, Saxo6, Scfd1, Sdc1, Sdc4, Sdcbp, Sdccag8, Sec22b, Senp6, Septin9, Sh3glb1, Sipa1l1, Smad4, Smcr8, Snx18,
Snx30, Snx4, Snx7, Spag5, Spice1, Sptbn2, Stam, Stil, Stx18, Styxl1, Syne1, Syne2, Tapt1, Tbc1d12, Tbc1d14, Tbc1d30, Tbc1d7, Tchp, Tesk1, Tmem216, Tmem39a, Tmem67, Tpr, Trappc12, Trim32,
Trim37, Tsg101, Ttbk2, Ubap2l, Ubqln2, Ulk1, Usp10, Usp33, Usp9x, Vps4b, Wdpcp, Wdr44, Wdr45, Wipi1, Wnt5a, Wrap73, Yap1, Zmynd10

Identifier: GO:1902115
Parent terms: is a regulation of organelle organization; is a regulation of cellular component biogenesis
Regulates: regulates organelle assembly
Child terms with annotated genes: regulation of cytoplasmic mRNA processing body assembly (8); regulation of centriole replication (25); regulation of cytoplasmic stress granule assembly (12); regulation of spindle assembly (32); regulation of kinetochore assembly (3); regulation of postsynaptic specialization assembly (30); regulation of cilium assembly (90); negative regulation of organelle assembly (53); positive regulation of organelle assembly (94); regulation of extracellular exosome assembly (6); regulation of cardiac myofibril assembly (1); regulation of autophagosome assembly (50)
